Organism: Homo sapiens
Source: ChEA3 tissue library, lung
Content: genes co-expressed with the factor in samples of this tissue

Co-expressed genes (300):
SH3BP5, ARHGEF15, VASH1, RAI2, ADCY4, ROBO4, EFCC1, CLEC14A, HSPA12B, ARAP3, NOTCH4, ERG, CCM2L, ACE, RASIP1, CDH5, TBX4, LDB2, TNS2, ADH1B, CYYR1, BCL6B, LMCD1, MMRN2, AOC3,
ACVRL1, THSD1, KANK2, FGD5, RASL12, CYP4F24P, EDNRB, ENG, CD93, VWF, CD34, GIMAP8, RIPOR1, PCDH12, TIMP3, RAMP2, LTBP4, DAAM2, C1QTNF7, LHFPL6, VEGFD, SORBS3, TBX2, CLEC3B, TBX5,
TEK, LMO2, FAM162B, FHL1, TNS1, NPNT, PTPN21, SLIT3, PRELP, EPAS1, SHANK3, PRX, CA4, ABCA8, C1QTNF5, CCDC85A, PTPRB, DCHS1, JAM2, SCN4B, TBC1D2B, FMO2, FIBIN, LIMS2, GRK5,
EMP2, MGAT3, EXOC3L1, COL6A6, LYVE1, NPR1, SELENOP, SCARF1, ABI3BP, NKD1, CBX7, SEMA6A, SYNPO, SPARCL1, CIRBP, VIPR1, SASH1, CYBRD1, MAMDC2, CAPN3, TNXB, ARHGAP31, ARAP1, FBLN5, RGS5,
TCF21, DOCK6, PMP22, PODN, RHOJ, MPEG1, CCL14, ECM2, ADARB1, ITIH4, AQP1, SGCG, DIPK2B, GDF10, ADAMTS8, ADAMTSL4, KCTD12, CALCOCO1, TMEM74B, ST6GALNAC6, PRICKLE2, HEG1, HDAC7, PLXND1, PTH1R,
ADAMTS7P3, SLCO2A1, PLPP3, RASSF2, LRRC32, FBLN1, ARHGEF17, KCNJ8, ARRB1, SPON1, LMTK1, MGP, CMKLR1, ARHGEF40, RAB44, LGALS9, RAPGEF3, SEMA3G, CSF2RB, SOX18, ZBTB4, ZSWIM8, ITM2B, SFTPC, MTMR9LP,
RP11-949J7.8, SSPN, EGFL7, KDR, PAPSS2, PNPLA6, A2M, GRIA1, EDNRA, BTNL9, RP5-1052I5.2, CALCRL, QKI, ITLN2, SOCS3, IQSEC1, SCN7A, DPT, COL5A3, ADGRL4, CGNL1, CELF6, HEYL, TK2, PALD1,
PPP1R9B, SLC12A4, ITIH3, CLIC5, FZD1, TLR2, GPC3, TNFSF12, DLC1, SPI1, C1orf115, VSTM4, RTKN2, PCDHGC3, FRY, FOXO4, MTARC2, THBD, OR7E47P, RNF146, INPP5A, GPIHBP1, SERPING1, GJA4, HIGD1B,
FCGRT, CXCL12, TSPAN12, IQSEC3, KIAA0040, PLEKHM2, ITGA8, HK3, ARHGEF2, IL1R1, MEF2A, PPM1F, GBGT1, IGSF10, GABBR1, GABARAPL1, RGL1, CTSO, CBFA2T3, IGFBP7, GPR146, NXPH3, ZMYND15, MYO15B, ENPP2,
CNRIP1, SNX1, ADD1, TMEM100, ADAMTS1, P2RY14, LYZ, SSTR1, BMP5, KCNK3, RP11-211G3.2, PLAC9, MAN2A2, LAPTM4A, DISP1, CD4, CD302, IL33, DCN, ARGLU1, CTDSP2, RBMS2, ERMAP, SIGLEC16, MAOB,
FAM13C, CLEC4GP1, MAN2C1, PALM2AKAP2, IRAK3, FHL5, ANOS1, DKK2, GFOD3P, KAZN, SYT15, SLC15A3, CSRP1, DLL4, LRP1, MYADM, CASKIN2, KL, UBA7, EPB41L2, ANKRD29, DENND5A, GAS7, LIMD1, RPS6KA2,
CHRDL1, TRPC6, FOXS1, LILRB2, SH3D19, ATF7, PRDM6, STX12, STAT6, BTG2, C1orf198, SELENON, EOGT, AGER, TNFRSF14, PCDH17, DENND3, NRBP2, MOCS1, SKI, TACC1, INMT, TGFBR2, STAC3, NR4A1

Transcription factor: HLX (H2.0 like homeobox)
